Gene set: CEFOTETAN
Species: Homo sapiens
Database: Harmonizome dataset DGIdb Drug Targets 2026
Description: A semi-synthetic cephalosporin antibiotic with [(1-methyl-1H-tetrazol-5-yl)sulfanyl]methyl, methoxy and {[4-(2-amino-1-carboxy-2-oxoethylidene)-1,3-dithietan-2-yl]carbonyl}amino groups at the 3, 7alpha, and 7beta positions, respectively, of the cephem skeleton. It is resistant to a wide range of beta-lactamases and is active against a broad spectrum of aerobic and anaerobic Gram-positive and Gram-negative microorganisms. (Chemical Entities of Biological Interest Ontology, CHEBI_3499)
Link: https://dgidb.org/results?searchType=drug&searchTerms=CEFOTETAN
Set type: drug
Association: protein-drug associations by data aggregation and curation
Measurement: association by data aggregation

Genes (9):
APOBEC3A, L3MBTL1, APOBEC3G, POLH, POLI, POLK, BAZ2B, KDM4A, EHMT2
